Gene set: Mitochondrial inner membrane translocase subunit Tim17/Tim22/Tim23/peroxisomal protein PMP24
Species: Homo sapiens
Database: Harmonizome dataset InterPro Predicted Protein Domain Annotations
Link: https://www.ebi.ac.uk/interpro/entry/IPR003397
Set type: protein domain
Association: protein-protein domain associations by sequence similarity to domain signatures
Measurement: association by computational motif search

Genes (7):
NDUFA11 PXMP4 TIMM17A TIMM17B TIMM22 TIMM23 TIMMDC1
